Organism: Homo sapiens
Source: Harmonizome dataset HMDB Metabolites of Enzymes
Set type: metabolite
Association: protein-metabolite associations by manual literature curation
Measurement: association by literature curation

Genes (69):
- PIGC (phosphatidylinositol glycan anchor biosynthesis class C)
- SMPD4 (sphingomyelin phosphodiesterase 4)
- PIGZ (phosphatidylinositol glycan anchor biosynthesis class Z (Gwada blood group))
- PIGT (phosphatidylinositol glycan anchor biosynthesis class T)
- ENPP7 (ectonucleotide pyrophosphatase/phosphodiesterase 7)
- GLA (galactosidase alpha)
- CERT1 (ceramide transporter 1)
- GLB1 (galactosidase beta 1)
- PIGK (phosphatidylinositol glycan anchor biosynthesis class K)
- GPAA1 (glycosylphosphatidylinositol anchor attachment 1)
- PIGA (phosphatidylinositol glycan anchor biosynthesis class A)
- PIGX (phosphatidylinositol glycan anchor biosynthesis class X)
- GLTPD2 (glycolipid transfer protein domain containing 2)
- ASAH2 (N-acylsphingosine amidohydrolase 2)
- PIGS (phosphatidylinositol glycan anchor biosynthesis class S)
- GLTP (glycolipid transfer protein)
- PIGQ (phosphatidylinositol glycan anchor biosynthesis class Q)
- NEU4 (neuraminidase 4)
- B3GNT5 (UDP-GlcNAc:betaGal beta-1,3-N-acetylglucosaminyltransferase 5)
- CD1A (CD1a molecule)
- PIGY (phosphatidylinositol glycan anchor biosynthesis class Y)
- PIGF (phosphatidylinositol glycan anchor biosynthesis class F)
- NEU1 (neuraminidase 1)
- CD1C (CD1c molecule)
- ASAH1 (N-acylsphingosine amidohydrolase 1)
- PLEKHA8P1 (pleckstrin homology domain containing A8 pseudogene 1)
- HEXA (hexosaminidase subunit alpha)
- ACER1 (alkaline ceramidase 1)
- SMPD1 (sphingomyelin phosphodiesterase 1)
- PIGM (phosphatidylinositol glycan anchor biosynthesis class M)
- B4GALNT1 (beta-1,4-N-acetyl-galactosaminyltransferase 1)
- A4GALT (alpha 1,4-galactosyltransferase (P1PK blood group))
- ACER2 (alkaline ceramidase 2)
- HEXB (hexosaminidase subunit beta)
- PIGL (phosphatidylinositol glycan anchor biosynthesis class L)
- PIGP (phosphatidylinositol glycan anchor biosynthesis class P)
- NEU2 (neuraminidase 2)
- GALC (galactosylceramidase)
- GM2A (ganglioside GM2 activator)
- PIGO (phosphatidylinositol glycan anchor biosynthesis class O)
- PIGB (phosphatidylinositol glycan anchor biosynthesis class B)
- CERS1 (ceramide synthase 1)
- ABCA7 (ATP binding cassette subfamily A member 7)
- ST3GAL5 (ST3 beta-galactoside alpha-2,3-sialyltransferase 5)
- LCT (lactase)
- PIGN (phosphatidylinositol glycan anchor biosynthesis class N)
- PIGW (phosphatidylinositol glycan anchor biosynthesis class W)
- PLEKHA8 (pleckstrin homology domain containing A8)
- LBP (lipopolysaccharide binding protein)
- GBGT1 (globoside alpha-1,3-N-acetylgalactosaminyltransferase 1 (FORS blood group))
- PIGG (phosphatidylinositol glycan anchor biosynthesis class G (EMM blood group))
- PIGH (phosphatidylinositol glycan anchor biosynthesis class H)
- UGCG (UDP-glucose ceramide glucosyltransferase)
- SMPD3 (sphingomyelin phosphodiesterase 3)
- ASAH2B (N-acylsphingosine amidohydrolase 2B)
- CD1E (CD1e molecule)
- CERS5 (ceramide synthase 5)
- B4GALT6 (beta-1,4-galactosyltransferase 6)
- NPC2 (NPC intracellular cholesterol transporter 2)
- KLRB1 (killer cell lectin like receptor B1)
- CD1B (CD1b molecule)
- GBA2 (glucosylceramidase beta 2)
- SMPD2 (sphingomyelin phosphodiesterase 2)
- PIGV (phosphatidylinositol glycan anchor biosynthesis class V)
- B3GALT5 (beta-1,3-galactosyltransferase 5)
- GBA1 (glucosylceramidase beta 1)
- CD1D (CD1d molecule)
- PIGU (phosphatidylinositol glycan anchor biosynthesis class U)
- CPTP (ceramide-1-phosphate transfer protein)

Set: Lactosylceramide (d18:1/24:1(15Z))
Link: http://www.hmdb.ca/metabolites/HMDB04872
